microRNA set: ELOF1
Species: Homo sapiens
Database: miEAA, NPInter mature

microRNAs (6):
hsa-miR-342-3p, hsa-miR-1224-3p, hsa-miR-148a-3p, hsa-miR-483-3p, hsa-miR-197-3p, hsa-miR-148b-3p
